ZNF343 (zinc finger protein 343)
Homo sapiens, ChEA3, ARCHS4 co-expression library

Content: the 300 genes whose expression follows the factor's most closely across public RNA-seq samples

Co-expressed genes (300):
OR2T6, KRT18P13, CCKAR, OACYLP, CD300LD, EFCAB8, LINC00266-2P, TBX2, GDF5-AS1, PRR5-ARHGAP8, PRDX1P1, SNX15, ATG9B, ARHGAP8, LAD1, ARHGEF15, PNLDC1, KCNA7, MTND1P20, SLC13A5, ALDH7A1P2, NRG4, KLHL28, MBD5, TGFB1I1,
MGP, GSTT1, SLC2A11, CAND2, MTND1P4, CNGA1, H2BC9, RPIAP1, GREB1, OR6Y1, CBX1P1, MARVELD3, H4C5, ZNF436, RPL7P50, SDE2, CEP95, KHDC4, MTND1P29, TMEM39A, ZNF19, GTF2H2C, CBS, IRX2, NOL9,
ZNF346, IGFBP2, CAVIN4, CHAF1B, GRK7, MAPKAPK5, RNF138, PANO1, MKRN2OS, CYP20A1, TRIM73, CCDC162P, TTC13, TMPRSS11BNL, HCAR1, RHBG, SLC60A2, FOXH1, PPIAP11, STOML1, ARF3, ZC3H12D, ZNF772, STH, RPL24P8,
TRIM38, RPL23AP63, ZNF382, NOM1, SOX7, PRR19, HSPA8P19, ZNF665, TMEM105, TCF23, GAPDHP40, RBM26, OR10V3P, WASHC2EP, IZUMO2, ZNF778, OR7D2, ZNF713, MED1, TAF8, ZNF829, TSLIG3C, GAPDHP24, YWHABP1, TPTE2P2,
ZNF8, FANCA, PI4KAP2, ZNF566, TMEM116, CIART, GAPDHP59, SEPHS1P1, PRR3, ZNF891, OTUD6A, PMS2P6, MORN3, CDC42P6, ZNF587, RAD54L2, HYPK, TLL2, IFT38, TCEA1P4, SPDYE16, CEP89, MICE, HAP1, GPHN,
PLEKHD1, GYG2P1, OR4U1P, KCTD19, TFF1, POLN, ST6GAL1, LYRM7, OSGEP, OAZ1, SPC24, ZBTB8B, PDXDC2P, PMS2P10, NMNAT1, CEACAM22P, AFG2A, XPNPEP3, ZNF785, STMND1, CEP76, RPS6P20, RBM28, MSH5, SLC36A2,
RPP38, MRPS17P1, AUNIP, MYO18A, CYP2S1, WHAMM, RAD51D, GAPDHP68, EXO1, LSM11, ZNF774, CAPN13, DBF4B, ZDHHC13, NUGGC, ZNF619, RPSAP57, PPIAP27, ZNF716, PKD1L2, IVD, SUGT1P3, TMEM192, SPDYE9, GAPDHP45,
SPDYE11, CAPN1, UBE2Q2P2, ZBTB8A, NXF3, ACBD7, FAM47E-STBD1, ZNF385C, SEC22A, TLCD2, PCDHGA6, TRPV3, GUSBP2, CALM3, KIR3DX1, ZNF621, FUT2, H2AC20, GFOD2, ZDHHC24, TERB1, MCF2L2, TSEN2, CCT8L1P, FN3K,
SLC25A34, ZNF793, ZNF350, NPTN, ZNF850, KCNAB3, FTH1P20, HSPA4L, INSL6, NUDT19, ASB18, FAM227A, ELOCP33, GAPDHP52, IGHVII-67-1, FAM221A, SLC67A2, ADGRD2, ZNF383, ACOT9, UQCRHL, PRRC1, PGAP6, TMEM266, EPO,
OFD1P12Y, ANKZF1, ITM2B, CABP4, KCNJ14, PHC1, HNRNPA1L2, HTR3B, PODXL, CYP3A43, MOGAT3, CSF2RA, PLA2G4C, HSCB, SRFBP1, GRIK2, AP4S1, LRRIQ4, ZNF791, MDM4, ZNF345, POLR1B, RPP14, LINC02210, GNAI2,
ZNF568, ZNF517, MORN1, PRICKLE3, FER1L5, CYP27C1, USHBP1, HNRNPKP4, GLIPR1L2, HINFP, GAPDHP75, IMP3P2, DDX50P1, IHO1, ZNF396, ZNF417, NAF1, TMEM41A, CNMD, LARP4, CBFA2T2, TRAV37, OLA1P2, ZNF639, GTF3C3,
ZNF554, PTCD3, USE1, FAM216A, MTERF3, PIP5K1A, HELB, ZNF200, PIGL, NUCB1, COA7, SEPHS1, DTD2, ERLEC1, KCTD6, SLC25A30, HEATR5B, CA5A, SLC35E3, SNN, CNR2, WDR73, BEAN1, BPIFB2, POLR1C
